RNASEL
Homo sapiens, Harmonizome dataset Pathway Commons Protein-Protein Interactions

ribonuclease L (2',5'-oligoisoadenylate synthetase-dependent). This gene encodes a component of the interferon-regulated 2-5A system that functions in the antiviral and antiproliferative roles of interferons. Mutations in this gene have been associated with predisposition to prostate cancer and this gene is a candidate for the hereditary prostate cancer 1 (HPC1) allele. [provided by RefSeq, Jul 2008] (NCBI Entrez Gene Database, 6041)

Link: http://www.ncbi.nlm.nih.gov/gene/6041
Set type: interacting protein
Association: protein-protein associations from low-throughput or high-throughput protein-protein interaction data
Measurement: association by data aggregation

Genes (16):
- ABCE1 (ATP binding cassette subfamily E member 1)
- AR (androgen receptor)
- BMI1 (BMI1 proto-oncogene, polycomb ring finger)
- CBX4 (chromobox 4)
- GSPT1 (G1 to S phase transition 1)
- HSPA1B (heat shock protein family A (Hsp70) member 1B)
- IQGAP1 (IQ motif containing GTPase activating protein 1)
- KIF23 (kinesin family member 23)
- PHC1 (polyhomeotic homolog 1)
- PHC2 (polyhomeotic homolog 2)
- PHC3 (polyhomeotic homolog 3)
- RING1 (ring finger protein 1)
- RNF2 (ring finger protein 2)
- SCMH1 (Scm polycomb group protein homolog 1)
- SMARCA5 (SNF2 related chromatin remodeling ATPase 5)
- UBC (ubiquitin C)
